Organism: Homo sapiens
Source: Gene Ontology annotations
Aspect: molecular function
Evidence codes: EXP inferred from experiment; IEA electronic annotation

Genes annotated directly (1):
- ABO (ABO, alpha 1-3-N-acetylgalactosaminyltransferase and alpha 1-3-galactosyltransferase): enables, EXP PMID:12198488; EXP PMID:17259183; IEA

GO term: fucosylgalactoside 3-alpha-galactosyltransferase activity
Catalysis of the reaction: UDP-galactose + glycoprotein-alpha-L-fucosyl-(1,2)-D-galactose = UDP + glycoprotein-alpha-D-galactosyl-(1,3)-(alpha-L-fucosyl-(1,2))-D-galactose.
Identifier: GO:0004381
Synonyms: glycoprotein-fucosylgalactoside alpha-galactosyltransferase activity
Parent terms: is a UDP-galactosyltransferase activity
